Compound: RO4938581
Species: Homo sapiens
Database: Probes & Drugs

Targets (6):
- GABRA3 (gamma-aminobutyric acid type A receptor subunit alpha3): inverse agonist; biochemical pActivity 7.1
- GABRA1 (gamma-aminobutyric acid type A receptor subunit alpha1): inverse agonist; biochemical pActivity 6.76
- GABRA2 (gamma-aminobutyric acid type A receptor subunit alpha2): inverse agonist; biochemical pActivity 6.73
- GABRB3 (gamma-aminobutyric acid type A receptor subunit beta3): cellular pActivity 8.34
- GABRA5 (gamma-aminobutyric acid type A receptor subunit alpha5): cellular pActivity 8.34
- GABRG2 (gamma-aminobutyric acid type A receptor subunit gamma2): cellular pActivity 8.34
